mitochondrial intermembrane space
Homo sapiens, Harmonizome dataset GO Cellular Component Annotations 2023

The region between the inner and outer lipid bilayers of the mitochondrial envelope. (Gene Ontology, GO_0005758)

Link: http://amigo.geneontology.org/amigo/term/GO:0005758
Set type: cellular component
Association: gene-cellular component associations from curated gene annotations
Measurement: association by literature curation

Genes (63):
ARL2 SDHAF3 HSD3B2 COA4 SOD1 AGK COX17 TIMM13 STOML2 SIRT5 BLOC1S1 PRELID3B CPOX COA6 TIMM23 PRELID2 COX19 TIMM9 PRELID1 TIMM8B CHCHD4 OPA1 TIMM10B NME4 PINK1
AK2 PNPT1 GATM TIMM10 MYOC ARL2BP CYCS AIFM1 PRELID3A DIABLO HCRT CHCHD5 ALPL HSP90B2P UQCC2 TIMM8A TIMM29 TRIAP1 NDUFB7 CHCHD10 FBXL4 PANK2 STMP1 GUCY2C CLPB
NDUFA8 HTRA2 MICU1 CHCHD2 REXO2 HAX1 MICU2 THOP1 CMC4 COA7 HSD3B1 NLN NDUFS1
